MST4
Homo sapiens, Harmonizome dataset KEA Substrates of Kinases

serine/threonine protein kinase 26. The product of this gene is a member of the GCK group III family of kinases, which are a subset of the Ste20-like kinases. The encoded protein contains an amino-terminal kinase domain, and a carboxy-terminal regulatory domain that mediates homodimerization. The protein kinase localizes to the Golgi apparatus and is specifically activated by binding to the Golgi matrix protein GM130. It is also cleaved by caspase-3 in vitro, and may function in the apoptotic pathway. Several alternatively spliced transcript variants of this gene have been described, but the full-length nature of some of these variants has not been determined. [provided by RefSeq, Jul 2008] (NCBI Entrez Gene Database, 51765)

Link: http://www.ncbi.nlm.nih.gov/gene/51765
Set type: kinase
Association: substrate-kinase associations from low-throughput or high-throughput phosphoproteomics data
Measurement: association by data aggregation

Genes (2):
EZR, PDCD10
